protein tyrosine kinase inhibitor activity (GO:0030292)
Rattus norvegicus, miEAA, GO Annotations indirect mature

microRNAs (1):
rno-miR-30c-1-3p
